# negative regulation of catecholamine secretion (GO:0033604)

Organism: Homo sapiens
Source: miEAA, GO Annotations indirect mature

microRNAs (16):
hsa-let-7b-3p hsa-miR-106b-5p hsa-miR-107 hsa-miR-142-3p hsa-miR-3065-5p hsa-miR-3129-3p hsa-miR-421 hsa-miR-4272 hsa-miR-4719 hsa-miR-4760-3p hsa-miR-493-5p hsa-miR-505-3p hsa-miR-513b-5p hsa-miR-548m hsa-miR-5583-5p hsa-miR-7159-5p
